Organism: Mus musculus
Source: RegNetwork

Targets (565):
1110004F10Rik 1700006J14Rik 1700018B24Rik 1700102P08Rik 2510009E07Rik 4930480E11Rik 4930503E14Rik Aak1 Abca5 Abcf3 Abi2 Actn1 Adam12 Adgra3 Adra1b Aebp2 Agbl5 Ahr Ahsa1 AI593442 Ajuba Akap17b Akap6 Akt3 Alb
Alx1 Ambn Amd2 Amfr Angptl2 Ankfn1 Ankrd13a Aph1a Appl1 Arb2a Arf2 Arhgap39 Arhgef28 Arhgef9 Ark2c Arl5a Arl8b Arpp19 Ascc3 Asxl2 Atg10 Atg3 Atp6ap1 Atp6v0e Atp6v1a
Atp6v1g1 Atp8a1 Atxn10 Axin1 Bach1 Bach2 Bahcc1 Basp1 Baz2a BC016579 Bcl11a Bcl7b Bltp3b Braf Brca1 Bsn Btla C1ql3 C77370 Ca10 Caap1 Cachd1 Cacna2d2 Cacnb2 Cadm2
Camk1d Camk2n1 Camsap2 Capstert Cbx5 Ccar2 Ccdc117 Ccdc138 Ccdc30 Ccdc80 Ccdc88a Ccdc91 Ccl4 Ccser1 Ccser2 Cct2 Cdc25a Cdca7l Cdk19 Celf2 Celf3 Cenpv Cept1 Cfap251 Cfap52
Chst11 Chst15 Clcn3 Cldn8 Clint1 Clmn Clptm1l Clta Cltb Cluh Cnga1 Cnksr1 Cnot1 Cnot4 Col18a1 Col25a1 Cops2 Coq10b Cpne3 Cpsf2 Creld1 Crot Cse1l Csmd3 Csnk1g1
Csnk2a1 Ctf2 Ctnnd1 Cyth3 Dab1 Dcaf7 Dclk1 Ddx5 Dennd2b Dixdc1 Dnah6 Dnajb4 Dnajb5 Dnmt3b Dnmt3l Drd1 Dscaml1 Dst Ebf2 Ebf3 Edem3 Efcab14 Efemp1 Ehmt2 Eif4e
Elavl1 Elk1 Emb Endod1 Enox2 Epb41l3 Epha4 Epha7 Ephb1 Esrrg Etaa1 Etv6 Exosc7 F830045P16Rik Fam114a1 Fat3 Fbxl22 Fech Ferry3 Fga Fgf13 Fgf14 Fgf7 Fkbp1a Flnc
Fnbp4 Fnip1 Foxb1 Frmpd4 Frs2 Fstl1 Fut9 Fyn Gabpb1 Gabrb3 Galnt5 Galnt7 Gas2 Gatad2b Ggta1 Gk Gldc Gm10488 Gm13629 Gm5168 Gm5935 Gm773 Gnao1 Gnaq Gpbp1
Gphn Gpr180 Gprc5b Gramd1c Gria1 Gsk3b Gstk1 Gtf2h4 Hdgfl3 Hey2 Hic2 Hmga2 Hnrnpf Hnrnpu Homer1 Hs3st3a1 Hsd17b11 Hspa13 Hspbp1 Hycc2 Ide Igdcc3 Igdcc4 Igsf1 Ikzf2
Il13ra2 Ing3 Ino80d Ip6k1 Irx2 Itga4 Iws1 Jade2 Kars1 Kcnc1 Kcnd2 Kcnk1 Kcnmb2 Kcnv2 Kdm5b Kdm5c Kdm6a Kdm7a Kif18a Klf6 Krt10 Krt34 Ky Larp4 Lats2
Lcn4 Lhx5 Lhx8 Lims1 Lonrf2 Lratd1 Lrig2 Lrrc42 Lrrc52 Ltb4r2 Lypd4 Lyzl1 Macrod2 Man1a Map2 Map3k2 Map3k8 Mapk1 Mapk8ip3 Mapkap1 Marchf8 Mark2 Mbtd1 Me3 Med1
Mef2c Megf10 Meis2 Met Mfrp Mga Mir99ahg Mitf Mlec Mmp20 Mrps30 Msl2 Mtpn Mup1 Mup11 Mup2 Mup20 Mup3 Mup4 Mup5 Mycl Myo5a Myzap Nalf1 Ncam2
Ncmap Ncoa5 Necap1 Nell2 Neto2 Nfat5 Nfatc4 Nfe2l2 Nfia Nfib Nfxl1 Nipal2 Nktr Nlgn3 Nlrp3 Npat Npl Nptx1 Nrn1 Nrp1 Nsd2 Nsd3 Nup205 Nxpe4 Nxt2
Ocm Oga Olfm3 Onecut2 Opn1mw Pabir2 Pabpc5 Pah Paip2 Pak3 Pakap Pals2 Pan3 Papola Pappa Patz1 Pbx2 Pcbp2 Pcdha10 Pcdha11 Pcdha12 Pcdha9 Pcdhac1 Pcdhac2 Pcnx1
Pdzrn4 Pfdn2 Pfkfb2 Pfkfb3 Phb2 Phf2 Phf3 Pigf Pik3ip1 Pikfyve Pisd Pja2 Pkd2 Pknox2 Plagl2 Plch1 Plppr1 Plppr5 Pnoc Polr1h Polr3g Pon2 Ppargc1a Ppm1e Ppp4r3a
Ppp4r3b Pramel5 Prdm6 Prkaa1 Prkab1 Prkg1 Prkg2 Prl2b1 Prlr Prpf4b Prrg3 Prrx1 Psg21 Psg22 Psme3ip1 Pwwp2a Qsox2 R3hdm2 Rab28 Rad54l2 Rasef Rbm24 Rcan3 Reps2 Rfx1
Rgs4 Rgs8 Rhoq Rnf111 Rnf128 Rnf152 Rpgrip1l Rragb Rsrc2 Rsrp1 Rtkn2 Runx1t1 Rwdd3 Rwdd4a Samd8 Sc5d Scmh1 Scp2 Sdr9c7 Sec16b Sec24a Sec31a Sec62 Selenon Serpinc1
Sertm1 Sestd1 Setbp1 Sf1 Sf3b1 Sfrp1 Sh3rf1 Shisa6 Sik3 Sir2l1 Sis Slc16a2 Slc17a7 Slc1a1 Slc23a2 Slc25a11 Slc25a37 Slc2a3 Slc35f4 Slc40a1 Slc5a3 Slc72a1 Slc7a14 Slf2 Slpi
Smarca2 Smim20 Snca Snx1 Snx12 Socs5 Sost Sox11 Sox6 Spaca1 Spag6 Spag9 Spp1 Srgap3 St3gal3 Stag2 Stc1 Strbp Stx8 Syf2 Syn1 Syncrip Tafa4 Tal1 Tanc2
Taok1 Tardbp Tbc1d22b Tbc1d32 Tbc1d4 Tbk1 Tbx20 Tceanc2 Tcerg1l Tcf7l2 Tcfl5 Tdrd3 Tead1 Tenm4 Tent4b Tex26 Tfap2b Thumpd3 Tia1 Tial1 Tlnrd1 Tmem164 Tmem9 Tmx1 Tnfrsf11b
Tnfsf12 Tnrc6b Tob1 Traf3 Trafd1 Tram1 Trim42 Trip11 Trip12 Trp53inp2 Trpc6 Trpm3 Tspan2 Ttbk2 Ttc14 Ttc39b Ttll4 Tubal3 Tufm U2surp Ube2h Ube2q1 Ubqln1 Ubqln2 Ubr1
Uevld Vwc2l Wasl Wdr44 Wiz Wnt9a Wrn Xk Xpo6 Xpot Xpr1 Xrn1 Ythdc2 Yy1 Zbtb43 Zc3h7b Zcchc2 Zdhhc20 Zeb2 Zfand6 Zfhx4 Zfp148 Zfp207 Zfp36l1 Zfp420
Zfp521 Zfp641 Zfp644 Zfp697 Zfp704 Zfp800 Zfpm2 Zfx Zic3 Zkscan8 Zmat3 Zmym2 Znrf3 Zranb2 Zswim5

Regulator: mmu-miR-539-5p
